Organism: Homo sapiens
Source: miEAA, NPInter mature

microRNAs (39):
- hsa-miR-149-3p
- hsa-miR-30c-1-3p
- hsa-miR-200a-5p
- hsa-miR-135b-3p
- hsa-miR-3064-3p
- hsa-miR-380-3p
- hsa-miR-182-3p
- hsa-miR-199a-5p
- hsa-miR-670-5p
- hsa-miR-654-3p
- hsa-miR-2861
- hsa-miR-615-3p
- hsa-miR-1322
- hsa-miR-4298
- hsa-miR-421
- hsa-miR-1200
- hsa-miR-3129-5p
- hsa-miR-324-3p
- hsa-miR-143-3p
- hsa-miR-338-3p
- hsa-miR-4286
- hsa-miR-6504-3p
- hsa-miR-381-3p
- hsa-miR-3174
- hsa-miR-541-3p
- hsa-miR-500a-3p
- hsa-miR-516b-3p
- hsa-miR-1323
- hsa-miR-502-3p
- hsa-miR-7-1-3p
- hsa-miR-141-3p
- hsa-miR-551b-3p
- hsa-miR-3132
- hsa-miR-7-2-3p
- hsa-miR-199b-5p
- hsa-miR-300
- hsa-miR-22-3p
- hsa-miR-4324
- hsa-miR-640

microRNA set: CLN6
